Organism: Mus musculus
Source: Rat Genome Database disease ontology annotations
Evidence codes: IAGP association of genotype and phenotype; ISO sequence orthology

Genes annotated directly (1):
- Rho (rhodopsin): IAGP from MouseDO; ISO from CTD; ISO from OMIM; 1 more

Disease: retinitis pigmentosa 4
A retinitis pigmentosa that has material basis in mutation in the RHO gene on chromosome 3q22.
Identifier: DOID:0110372
Synonyms: rhodopsin-related retinitis pigmentosa; RP4
Parent terms: is a autosomal dominant disease; is a autosomal recessive disease; is a retinitis pigmentosa
